Disease: CREST syndrome
Species: Saccharomyces cerevisiae S288C
Database: Alliance of Genome Resources disease annotations
Description: A syndrome characterized by calcinosis, Raynaud's phenomeno, esophageal dysmotility, sclerodactyly and telangiectasia.
Identifier: DOID:0060218
Synonyms: Calcinosis, Raynaud's phenomenon, Esophageal dismobility, Sclerodactyly, Telangiectasia Syndrome; Calcinosis Raynaud Phenomenon Sclerodactyly Telangiectasia; CREST syndromes; CRST Syndrome; CRST syndromes
Parent terms: is a Raynaud disease; is a telangiectasis; is a limited scleroderma; is a calcinosis; is a syndrome; is a dyskinesia of esophagus
Evidence codes: IEA electronic annotation

Associated genes (1):
- MIF2 (Mif2p): implicated via orthology, IEA based on CENPC (Hsa)
